# protein localization to Cajal body

Organism: Homo sapiens
Source: miEAA, miRPathDB GO Biological process mature

microRNAs (1):
hsa-miR-935
